Disease: lymphoproliferative syndrome
Species: Homo sapiens
Database: GenCC gene-disease validity submissions
Identifier: MONDO:0016537

Genes (2):
- ITK (IL2 inducible T cell kinase): definitive (autosomal recessive, G2P) PMID:19425169 PMID:21109689
- NFATC2 (nuclear factor of activated T cells 2): moderate (autosomal recessive, PanelApp Australia) PMID:35789258 PMID:38427060

Shown not to apply (1):
- FAAP24 (FA core complex associated protein 24): disputed evidence (autosomal recessive, ClinGen) PMID:23999858 PMID:27473539
